Organism: Mus musculus
Source: MSigDB 2026.2.Mm, Reactome pathways

Members (84):
- Adrm1 (adhesion regulating molecule 1 26S proteasome ubiquitin receptor)
- B3gnt3 (UDP-GlcNAc:betaGal beta-1,3-N-acetylglucosaminyltransferase 3)
- Ccnd1 (cyclin D1)
- Cd274 (CD274 antigen)
- Cdk4 (cyclin dependent kinase 4)
- Cops5 (COP9 signalosome subunit 5)
- Csnk2a1 (casein kinase 2, alpha 1 polypeptide)
- Csnk2a2 (casein kinase 2, alpha prime polypeptide)
- Csnk2b (casein kinase 2, beta polypeptide)
- Cul1 (cullin 1)
- Cul3 (cullin 3)
- Dad1 (defender against cell death 1)
- Ddost (dolichyl-di-phosphooligosaccharide-protein glycotransferase)
- Derl1 (Der1-like domain family, member 1)
- Derl2 (Der1-like domain family, member 2)
- Derl3 (Der1-like domain family, member 3)
- Erlec1 (endoplasmic reticulum lectin 1)
- Erlin1 (ER lipid raft associated 1)
- Erlin2 (ER lipid raft associated 2)
- Gsk3b (glycogen synthase kinase 3 beta)
- Magt1 (magnesium transporter 1)
- Mib2 (mindbomb E3 ubiquitin protein ligase 2)
- Nek2 (NIMA (never in mitosis gene a)-related expressed kinase 2)
- Os9 (amplified in osteosarcoma)
- Ost4 (oligosaccharyltransferase complex subunit 4 (non-catalytic))
- Ostc (oligosaccharyltransferase complex subunit (non-catalytic))
- Pdcd1 (programmed cell death 1)
- Pdcd1lg2 (programmed cell death 1 ligand 2)
- Prkaa1 (protein kinase, AMP-activated, alpha 1 catalytic subunit)
- Prkaa2 (protein kinase, AMP-activated, alpha 2 catalytic subunit)
- Prkab1 (protein kinase, AMP-activated, beta 1 non-catalytic subunit)
- Prkab2 (protein kinase, AMP-activated, beta 2 non-catalytic subunit)
- Prkag1 (protein kinase, AMP-activated, gamma 1 non-catalytic subunit)
- Prkag2 (protein kinase, AMP-activated, gamma 2 non-catalytic subunit)
- Prkag3 (protein kinase, AMP-activated, gamma 3 non-catalytic subunit)
- Psma1 (proteasome subunit alpha 1)
- Psma2 (proteasome subunit alpha 2)
- Psma3 (proteasome subunit alpha 3)
- Psma4 (proteasome subunit alpha 4)
- Psma5 (proteasome subunit alpha 5)
- Psma6 (proteasome subunit alpha 6)
- Psma7 (proteasome subunit alpha 7)
- Psmb1 (proteasome (prosome, macropain) subunit, beta type 1)
- Psmb2 (proteasome (prosome, macropain) subunit, beta type 2)
- Psmb3 (proteasome (prosome, macropain) subunit, beta type 3)
- Psmb4 (proteasome (prosome, macropain) subunit, beta type 4)
- Psmb5 (proteasome (prosome, macropain) subunit, beta type 5)
- Psmb6 (proteasome (prosome, macropain) subunit, beta type 6)
- Psmb7 (proteasome (prosome, macropain) subunit, beta type 7)
- Psmc1 (protease (prosome, macropain) 26S subunit, ATPase 1)
- Psmc2 (proteasome (prosome, macropain) 26S subunit, ATPase 2)
- Psmc3 (proteasome (prosome, macropain) 26S subunit, ATPase 3)
- Psmc4 (proteasome (prosome, macropain) 26S subunit, ATPase, 4)
- Psmc5 (protease (prosome, macropain) 26S subunit, ATPase 5)
- Psmc6 (proteasome (prosome, macropain) 26S subunit, ATPase, 6)
- Psmd1 (proteasome (prosome, macropain) 26S subunit, non-ATPase, 1)
- Psmd11 (proteasome (prosome, macropain) 26S subunit, non-ATPase, 11)
- Psmd12 (proteasome (prosome, macropain) 26S subunit, non-ATPase, 12)
- Psmd13 (proteasome (prosome, macropain) 26S subunit, non-ATPase, 13)
- Psmd14 (proteasome (prosome, macropain) 26S subunit, non-ATPase, 14)
- Psmd2 (proteasome (prosome, macropain) 26S subunit, non-ATPase, 2)
- Psmd3 (proteasome (prosome, macropain) 26S subunit, non-ATPase, 3)
- Psmd6 (proteasome (prosome, macropain) 26S subunit, non-ATPase, 6)
- Psmd7 (proteasome (prosome, macropain) 26S subunit, non-ATPase, 7)
- Psmd8 (proteasome (prosome, macropain) 26S subunit, non-ATPase, 8)
- Rbx1 (ring-box 1)
- Rnf185 (ring finger protein 185)
- Rnf5 (ring finger protein 5)
- Rpn1 (ribophorin I)
- Rpn2 (ribophorin II)
- Rps27a (ribosomal protein S27A)
- Sel1l (sel-1 suppressor of lin-12-like (C. elegans))
- Skp1 (S-phase kinase-associated protein 1)
- Spop (speckle-type BTB/POZ protein)
- Stt3a (STT3, subunit of the oligosaccharyltransferase complex, homolog A (S. cerevisiae))
- Stt3b (STT3, subunit of the oligosaccharyltransferase complex, homolog B (S. cerevisiae))
- Tmem258 (transmembrane protein 258)
- Tusc3 (tumor suppressor candidate 3)
- Uba52 (ubiquitin A-52 residue ribosomal protein fusion product 1)
- Uba52rt (ubiquitin A-52 residue ribosomal protein fusion product 1, retrotransposed)
- Ubb (ubiquitin B)
- Ubc (ubiquitin C)
- Vcp (valosin containing protein)
- Ywhag (tyrosine 3-monooxygenase/tryptophan 5-monooxygenase activation protein, gamma polypeptide)

Gene set: REACTOME_REGULATION_OF_PD_L1_CD274_POST_TRANSLATIONAL_MODIFICATION
Regulation of PD-L1(CD274) Post-translational modification
Exact source: R-MMU-9909615
